Gene set: Darkblue(High)
Species: Homo sapiens
Database: Enrichr library Enrichr Users Contributed Lists 2020
Set type: gene lists contributed by users
Resource: https://maayanlab.cloud/Enrichr

Genes (79):
- RGS2 (regulator of G protein signaling 2)
- COTL1 (coactosin like F-actin binding protein 1)
- CTSB (cathepsin B)
- MGMT (O-6-methylguanine-DNA methyltransferase)
- PIGK (phosphatidylinositol glycan anchor biosynthesis class K)
- CHMP6 (charged multivesicular body protein 6)
- MCHR1 (melanin concentrating hormone receptor 1)
- IRF9 (interferon regulatory factor 9)
- FBN2 (fibrillin 2)
- QPCT (glutaminyl-peptide cyclotransferase)
- SLC25A20 (solute carrier family 25 member 20)
- ZNF418 (zinc finger protein 418)
- AKR1C3 (aldo-keto reductase family 1 member C3)
- TGFBI (transforming growth factor beta induced)
- NR0B2 (nuclear receptor subfamily 0 group B member 2)
- DUSP14 (dual specificity phosphatase 14)
- PLLP (plasmolipin)
- TNFRSF10D (TNF receptor superfamily member 10d)
- TNC (tenascin C)
- S100A6 (S100 calcium binding protein A6)
- SLC9D1 (solute carrier family 9 member D1)
- TBL2 (transducin beta like 2)
- TWSG1 (twisted gastrulation BMP signaling modulator 1)
- DYNLT3 (dynein light chain Tctex-type 3)
- ARSJ (arylsulfatase family member J)
- EML1 (EMAP like 1)
- LGALS1 (galectin 1)
- MIMS2 (mitochondrial inner membrane structural 2)
- RP2 (RP2 activator of ARL3 GTPase)
- ZNF672 (zinc finger protein 672)
- ADM (adrenomedullin)
- F2RL1 (F2R like trypsin receptor 1)
- LMBRD1 (LMBR1 domain containing 1)
- MCUB (mitochondrial calcium uniporter dominant negative subunit beta)
- TCF12 (transcription factor 12)
- TPRG1L (tumor protein p63 regulated 1 like)
- ZNF277 (zinc finger protein 277)
- PELI2 (pellino E3 ubiquitin protein ligase family member 2)
- GBE1 (1,4-alpha-glucan branching enzyme 1)
- CD59 (CD59 molecule (CD59 blood group))
- EMP2 (epithelial membrane protein 2)
- AGAP3 (ArfGAP with GTPase domain, ankyrin repeat and PH domain 3)
- DNAJC1 (DnaJ heat shock protein family (Hsp40) member C1)
- AKR1C4 (aldo-keto reductase family 1 member C4)
- SDF2L1 (stromal cell derived factor 2 like 1)
- P3H4 (prolyl 3-hydroxylase family member 4 (inactive))
- EMP1 (epithelial membrane protein 1)
- AKR1C1 (aldo-keto reductase family 1 member C1)
- RHOB (ras homolog family member B)
- ANKRD49 (ankyrin repeat domain 49)
- TPM1 (tropomyosin 1)
- ARMCX1 (armadillo repeat containing X-linked 1)
- PRSS12 (serine protease 12)
- TNFRSF10B (TNF receptor superfamily member 10b)
- HES1 (hes family bHLH transcription factor 1)
- IGFBP5 (insulin like growth factor binding protein 5)
- APCDD1 (APC down-regulated 1)
- DKK1 (dickkopf Wnt signaling pathway inhibitor 1)
- PDGFRL (platelet derived growth factor receptor like)
- HSPB1 (heat shock protein family B (small) member 1)
- AKR1C2 (aldo-keto reductase family 1 member C2)
- POSTN (periostin)
- MMP2 (matrix metallopeptidase 2)
- CUEDC2 (CUE domain containing 2)
- TNFRSF10A (TNF receptor superfamily member 10a)
- CCL2 (C-C motif chemokine ligand 2)
- SLC16A2 (solute carrier family 16 member 2)
- MANBA (mannosidase beta)
- FAM20C (FAM20C golgi associated secretory pathway kinase)
- TMEM186 (transmembrane protein 186)
- CER1 (cerberus 1, DAN family BMP antagonist)
- PCDH18 (protocadherin 18)
- ALDH1A1 (aldehyde dehydrogenase 1 family member A1)
- LIN52 (lin-52 DREAM MuvB core complex component)
- RAB38 (RAB38, member RAS oncogene family)
- TBCC (tubulin folding cofactor C)
- METTL9 (methyltransferase 9, His-X-His N1(pi)-histidine)
- SHQ1 (SHQ1, H/ACA ribonucleoprotein assembly factor)
- TNFRSF10C (TNF receptor superfamily member 10c)
